# Macrophage, Liver, Hepatocellular Cancer

Organism: Homo sapiens
Source: CellMarker 2.0
Tissue: Liver
Condition: Hepatocellular Cancer

Marker genes (5):
- CXCL9 (C-X-C motif chemokine ligand 9): experiment (PMID 33298893)
- IL1B (interleukin 1 beta): experiment (PMID 33298893)
- CXCL10 (C-X-C motif chemokine ligand 10): experiment (PMID 33298893)
- CD68 (CD68 molecule): experiment (PMID 32002283)
- SIGLEC1 (sialic acid binding Ig like lectin 1): reported as CD169; experiment (PMID 34253573)

Cell Ontology: CL:0000235
Papers: A classification based on tumor budding and immune score for patients with hepatocellular carcinoma. Oncoimmunology 2020 (PMID 32002283) | Global immune characterization of HBV/HCV-related hepatocellular carcinoma identifies macrophage and T-cell subsets associated with disease progression. Cell discovery 2020 (PMID 33298893) | Topological analysis of hepatocellular carcinoma tumour microenvironment based on imaging mass cytometry reveals cellular neighbourhood regulated reversely by macrophages with different ontogeny. Gut 2021 (PMID 34253573)
